mmu-miR-24-1-5p
Mus musculus, RegNetwork

Targets (11):
Akna, Mtss1, Ppp2r5c, Rfx7, Set, Sgms1, Slitrk1, Snx25, Sowaha, Usp31, Zic3
